Gene list: BL1601 (TSC1)
Species: Homo sapiens
Database: Harmonizome dataset NURSA Protein Complexes
Set type: protein complex
Association: protein-protein complex associations by identification of protein in complex recovered using IP-MS
Measurement: protein complex by immuno-precipitation followed by mass spectrometry

Genes (274):
ABCC2, ACTA1, ACTB, ACTBL2, ACTC1, ACTL6A, ACTN3, ACTN4, AIMP2, ALDOA, ALYREF, ANP32A, ANXA1, ANXA5, ARHGEF2, ARID2, ASNS, B3GLCT, BAG6, CAND1, CAPG, CCAR2, CCNT1, CCT2, CCT3,
CCT4, CCT5, CCT6A, CCT7, CCT8, CDC5L, CLTC, CNOT1, COPZ1, CRBN, CSE1L, CSRP1, CT45A3, CUL4A, DCD, DDB1, DDX17, DDX21, DDX5, DDX50, DDX52, DHX15, DHX9, DIDO1, DKC1,
DNM2, DOCK7, DSG1, DSP, DUSP9, DUT, DYRK1A, EEF1A1, EEF1A2, EEF1AKMT2, EEF1G, EEF2, EFTUD2, EIF3L, ELOA, ELOC, ENO1, ENO3, EPRS1, EXOSC10, EXOSC6, EXOSC9, EZR, FASN, FBXL7,
FIP1L1, FSCN1, GAPDH, GCC1, GPD1L, GPI, GTF2I, GTF3C2, GTSE1, H1-10, H1-3, H2AC8, H2BC10, H4C16, HCFC1, HDAC1, HELLS, HEXIM1, HLTF, HNRNPA1, HNRNPA2B1, HNRNPD, HNRNPF, HNRNPK, HNRNPM,
HNRNPU, HRNR, HSP90AA1, HSP90AB1, HSP90B1, HSPA1B, HSPA1L, HSPA5, HSPA8, HSPA9, HSPB1, HSPD1, IGFBP3, INPPL1, IQGAP1, KARS1, KIAA0753, KIF23, KIFC1, KPNA2, KPNB1, LARS1, LDHA, LDHB, LMNA,
LOC100130283, LRCH1, MAD1L1, MAGED2, MARS1, MATR3, MCM7, MDC1, MKI67, MYH9, MYL6, MYO6, NDRG1, NHP2, NOLC1, NONO, NOP56, NPM1, NUMA1, PAICS, PARP1, PATL1, PCBP1, PEX5, PFKM,
PFKP, PFN1, PGAM1, PGK1, PKM, POLR1A, POLR1G, PPIA, PRDX1, PRDX2, PRKDC, PRPF19, PRPF4, PRPF8, PSMB5, PSME3, PWP2, RACGAP1, RAN, RARS1, RAVER1, RBM25, RBM39, RBMXL1, RBP7,
RFC1, RFC2, RFC3, RFC4, RIF1, RPL10A, RPL11, RPL15, RPL18, RPL21, RPL23, RPL23A, RPL4, RPL7, RPL7A, RPL8, RPLP0, RPLP1, RPLP2, RPS13, RPS14, RPS19, RPS20, RPS27A, RPS3,
RPS3A, RPS4Y1, RPS8, RRM2, RUVBL2, S100A9, SEC16A, SEPTIN2, SEPTIN6, SEPTIN9, SERPINA12, SF3B3, SFN, SFPQ, SMARCA5, SMARCC2, SNRNP200, SNRPA, SNRPA1, SNRPD2, SNRPD3, SP1, SRP14, SRRM2, STRN,
SYNCRIP, SYNE3, TARDBP, TBC1D20, TBC1D7, TBL3, TCOF1, TCP1, TKT, TNIP1, TOP1, TOP2A, TOP2B, TP53BP1, TPI1, TPM2, TPM3, TPM4, TPR, TPX2, TRIM25, TRIM28, TRIP13, TSC1, TSC2,
TTC28, TUBA1B, TUBA3E, TUBB, TUBB3, TUBB4B, TUBB6, TXN, U2AF1, U2AF2, UBA1, UBTF, VCP, VIM, WDR36, WNK1, WNK4, WTAP, XRCC5, XRCC6, YWHAE, YWHAG, YWHAZ, ZC3H18
